# TSEN15

Organism: Homo sapiens
Source: miEAA, NPInter mature

microRNAs (30):
- hsa-miR-1244
- hsa-miR-1249-3p
- hsa-miR-129-1-3p
- hsa-miR-129-2-3p
- hsa-miR-1291
- hsa-miR-183-3p
- hsa-miR-186-3p
- hsa-miR-1915-3p
- hsa-miR-192-3p
- hsa-miR-2113
- hsa-miR-218-1-3p
- hsa-miR-30a-3p
- hsa-miR-30b-3p
- hsa-miR-30c-1-3p
- hsa-miR-30d-3p
- hsa-miR-30e-3p
- hsa-miR-3129-5p
- hsa-miR-3140-3p
- hsa-miR-3176
- hsa-miR-328-3p
- hsa-miR-450b-3p
- hsa-miR-485-3p
- hsa-miR-548d-3p
- hsa-miR-548x-3p
- hsa-miR-549a-3p
- hsa-miR-561-3p
- hsa-miR-593-3p
- hsa-miR-647
- hsa-miR-663b
- hsa-miR-759
